Organism: Rattus norvegicus
Source: Alliance of Genome Resources disease annotations
Evidence codes: IEA electronic annotation

Associated genes (1):
- Mkks (MKKS centrosomal shuttling protein): implicated via orthology, IEA based on MKKS (Hsa), Mkks (Mmu)

Disease: Bardet-Biedl syndrome 6
A Bardet-Biedl syndrome that has material basis in homozygous or compound heterozygous mutation in the MKKS gene on chromosome 20p12.
Identifier: DOID:0110128
Synonyms: BBS6
Parent terms: is a Bardet-Biedl syndrome
